Set: Allergic angiitis
Species: Homo sapiens
Database: Enrichr library Rare Diseases GeneRIF ARCHS4 Predictions
Set type: genes associated with a disease
Resource: https://www.ncbi.nlm.nih.gov/gene/about-generif

Genes (200):
ADA2, ADAM8, ADCY7, ADGRE2, ADGRE5, AIF1, ALOX5, AMPD3, AOAH, AP5B1, APBB1IP, APOBR, ARAP1, ARHGAP25, ARHGAP27, ARHGAP30, ARHGAP4, ARHGAP45, ARHGAP9, ARHGDIB, ARPC1B, ARRB2, BCL3, C1QC, C5AR1,
CASP1, CASP4, CCR1, CCR5, CD14, CD4, CD53, CD68, CD74, CD86, CFP, CHST11, CORO1A, COTL1, CSF1R, CSF2RB, CSK, CTSS, CTSZ, CYBA, CYBB, CYTH1, CYTH4, DOCK2, DOK3,
DPEP2, EFHD2, EHD1, ELF4, EMILIN2, EVI2B, FCER1G, FCGR3A, FCGRT, FERMT3, FGR, FMNL1, GBP2, GLIPR2, GMIP, GNAI2, GPSM3, GRK2, GRN, HCK, HCLS1, HK3, HLA-A, HLA-B, HLA-C,
HLA-DMB, HLA-DPA1, HLA-DPB1, HLA-DQB1, HLA-DRB1, HLA-E, ICAM3, IFI30, IFNGR2, IL10RA, IL17RA, IL6R, IRF1, IRF5, IRF9, ITGAM, ITGAX, LAPTM5, LCP1, LCP2, LGALS9, LILRA6, LILRB1, LILRB2, LILRB3,
LILRB4, LITAF, LRRC25, LSP1, LYN, MAN2B1, MGAT1, MPEG1, MX2, MYD88, MYO1F, MYO1G, MYO9B, NADK, NCF1, NCF1B, NCF1C, NCF2, NCF4, NCKAP1L, NFAM1, NFKB2, NFKBIE, NINJ1, NLRC5,
NOD2, NPL, NRROS, OSCAR, PARP10, PARVG, PIK3AP1, PIK3CD, PIK3R5, PILRA, PLCB2, PLEK, PLEKHO1, PLEKHO2, PPM1M, PPP1R18, PRKCD, PSAP, PSTPIP1, PTAFR, PTPN6, PTPRE, RAC2, RASSF5, RELB,
RHOG, RIN3, RNF19B, RPS6KA1, SAMHD1, SASH3, SBNO2, SECTM1, SELPLG, SH3BP1, SHKBP1, SIGLEC1, SIGLEC9, SIPA1, SIRPA, SLC15A3, SLC43A2, SMAP2, SPI1, SQOR, STAT5A, STAT6, STX11, STXBP2, SYK,
TAP1, TBXAS1, TCIRG1, TFEB, TGFB1, THEMIS2, TLR2, TLR8, TMEM127, TNFAIP2, TNFRSF14, TNFRSF1B, TNFSF13, TNIP1, TPP1, TRPV2, TYMP, TYROBP, UBA7, UNC93B1, VASP, VAV1, VSIR, WAS, WIPF1
